Gene list: serpinc1
Organism: Homo sapiens
Source: Harmonizome dataset GeneRIF Biological Term Annotations
Set type: biological term
Association: gene-biological term associations from literature-supported statements describing functions of genes
Measurement: association by literature curation
serpin peptidase inhibitor, clade C (antithrombin), member 1. The protein encoded by this gene is a plasma protease inhibitor and a member of the serpin superfamily. This protein inhibits thrombin as well as other activated serine proteases of the coagulation system, and it regulates the blood coagulation cascade. The protein includes two functional domains: the heparin binding-domain at the N-terminus of the mature protein, and the reactive site domain at the C-terminus. The inhibitory activity is enhanced by the presence of heparin. More than 120 mutations have been identified for this gene, many of which are known to cause antithrombin-III deficiency. [provided by RefSeq, Jul 2009] (NCBI Entrez Gene Database, 462)

Genes (4):
PROC, SERPINC1, TFPI, THBD
